Organism: Drosophila melanogaster
Source: FlyBase gene groups

Members (8):
- Hen1 (Hen1 methyltransferase)
- CG11342 (uncharacterized protein)
- Tgs1 (Trimethylguanosine synthase 1)
- Cmtr1 (Cap methyltransferase 1)
- Mettl4 (Methyltransferase like 4)
- aft (adrift)
- bin3 (bicoid-interacting protein 3)
- CG1239 (uncharacterized protein)

Gene group: Unclassified rna methyltransferases (RNAMT-U)
Identifier: FBgg0001199
Parent terms: subgroup of Rna methyltransferases (RNAMT)
